Phenotype: hindbrain-spinal cord boundary formation
Species: Danio rerio
Database: ZFIN single-gene phenotypes, by affected structure or process
Description: The process whose specific outcome is the formation of the hindbrain-spinal cord boundary.
Identifier: GO:0021906
Parent terms: is a formation of anatomical boundary; part of rostrocaudal neural tube patterning
Aspect: biological process

Genes whose perturbation gives this phenotype (1):
- cdx4 (caudal type homeobox 4): (disrupted) WT + MO1-cdx4 ZDB-PUB-070523-17
